# cone-rod dystrophy

Organism: Drosophila melanogaster
Source: Alliance of Genome Resources disease annotations
Evidence codes: IEA electronic annotation

A retinal degeneration that characterized by progressive deterioration of the cone and rod photoreceptor cells.

Associated genes (6):
- crb (crumbs): implicated via orthology, IEA based on CRB1 (Hsa)
- eys (eyes shut): implicated via orthology, IEA based on eys (Dre)
- Galphai (G protein alpha subunit i): implicated via orthology, IEA based on gnat2 (Dre)
- Pde6 (Phosphodiesterase 6): implicated via orthology, IEA based on PDE6C (Hsa)
- Rim (Rab3 interacting molecule): implicated via orthology, IEA based on RIMS2 (Hsa)
- unc-119 (unc-119): implicated via orthology, IEA based on unc119c (Dre)

Further genes annotated to more specific terms (20):
- Ca-alpha1D (Ca[2+]-channel protein alpha[[1]] subunit D)
- Cad74A (Cadherin 74A)
- Cad86C (Cadherin 86C)
- CG10657 (uncharacterized protein)
- CG17841 (uncharacterized protein)
- CG34357 (uncharacterized protein)
- CG4025 (uncharacterized protein)
- CG45067 (uncharacterized protein)
- CG5958 (uncharacterized protein)
- Cralbp (Cellular retinaldehyde binding protein)
- ldd (lipid droplet defective)
- Meltrin (meltrin)
- oc (ocelliless)
- Poc1 (Proteome of centrioles 1)
- promL (prominin-like)
- rdgB (retinal degeneration B)
- Rx (Retinal Homeobox)
- Sema2a (Semaphorin 2a)
- TTLL5 (Tubulin tyrosine ligase-like 5)
- uex (unextended)

Identifier: DOID:0050572
Synonyms: cone-rod degeneration; cone rod degenerations; cone-rod dystrophies; cone-rod retinal dystrophies; cone rod retinal dystrophy; CORD
Parent terms: is a monogenic disease; is a fundus dystrophy; is a Hereditary Eye Diseases
Child terms with annotated genes: cone-rod dystrophy 21 (1); cone-rod dystrophy 22 (1); cone-rod dystrophy 24 (1); cone-rod dystrophy 2 (1); X-linked cone-rod dystrophy 3 (1); cone-rod dystrophy 5 (1); cone-rod dystrophy 6 (1); cone-rod dystrophy 3 (1); Newfoundland cone-rod dystrophy (3); cone-rod dystrophy 10 (1); cone-rod dystrophy 11 (1); cone-rod dystrophy 12 (2); cone-rod dystrophy 9 (1); cone-rod dystrophy 15 (2); cone-rod dystrophy 19 (1); cone-rod dystrophy 20 (1); Jalili syndrome (1)
